Organism: Danio rerio
Source: FishEnrichr library Anatomy GeneRIF Predicted zscore
Set type: genes predicted for the term from their co-expression with genes already linked to it

Genes (27):
- mul2 (mitochondrial E3 ubiquitin protein ligase 2)
- fez1 (fasciculation and elongation protein zeta 1 (zygin I))
- fabp7a (fatty acid binding protein 7, brain, a)
- gja1b (gap junction protein alpha 1b)
- tcf7l2 (transcription factor 7 like 2)
- stmn2b (stathmin 2b)
- slit1a (slit homolog 1a (Drosophila))
- appb (amyloid beta precursor protein b)
- map1b (microtubule-associated protein 1B)
- mef2cb (myocyte enhancer factor 2cb)
- lurap1 (leucine rich adaptor protein 1)
- nxph1 (neurexophilin 1)
- tgfb1a (transforming growth factor, beta 1a)
- ndrg4 (NDRG family member 4)
- rac3b (Rac family small GTPase 3b)
- appa (amyloid beta precursor protein a)
- urp2 (urotensin II-related peptide)
- sim1a (SIM bHLH transcription factor 1a)
- draxina (dorsal inhibitory axon guidance protein a)
- slc6a5 (solute carrier family 6 member 5)
- stmn4 (stathmin-like 4)
- lhx9 (LIM homeobox 9)
- galr2b (galanin receptor 2b)
- pcdh15a (protocadherin-related 15a)
- rxfp1 (relaxin family peptide receptor 1)
- fgf1a (fibroblast growth factor 1a)
- scube1 (signal peptide, CUB domain, EGF-like 1)

Set: glomerular layer
